Gene set: KELLY AUTONOMIC GANGLIA
Species: Homo sapiens
Database: Enrichr library Cancer Cell Line Encyclopedia
Set type: genes highly expressed in a cancer cell line relative to other lines
Resource: https://portals.broadinstitute.org/ccle/home

Genes (273):
MARCHF11 SEPTIN3 AACSP1 AARSD1 ACVR2B ADAMTS19 ADCYAP1R1 ADGRB3 ALK AMT APC2 AQP10 ARC ARHGAP36 ARK2C ASCL1 ATP1A3 C20orf204 CACNA1B CACNA2D2 CACNG7 CADPS CAMK4 CAMKV CARTPT
CCDC177 CCDC181 CEP44 CHGA CHGB CHRNA3 CHRNB4 CNKSR2 CNTFR CNTN1 CNTNAP2 COL6A6 COLEC11 COX4I2 CRB2 CRH CRYBB2P1 CTNNA2 CUX2 CYCS CYGB CYP3A7 DBH DCX DDC
DGKB DGKI DLK1 DNAJB7 DNMT3A DOK4 DOK6 DPF1 DPP6 DPYSL5 DUSP26 ELAVL3 ELAVL4 EML5 ESRRG ETV3 EXOC3L1 EYA1 FAIM2 FAM13C FAM163A FAM222A FBLL1 FBXO8 FEV
FGF14 FLJ45983 FOXN4 GABRB3 GAL3ST3 GAP43 GATA2 GDAP1L1 GFRA2 GNAO1 GNG3 GPR162 GPR83 GRIA2 GRIA4 GRID1 GRIK2 GRIK3 GRK3 GRM8 GUCA1A HAND1 HAND2 HAND2-AS1 HOXD13
HRH3 HS3ST4 HS3ST5 HTR1E HTR3A IGDCC3 IGF2-AS IL11RA INSM2 INTS7 IPO9 ISL1 JPH4 KCNAB1 KCNIP4 KCNJ12 KCNJ8 KCNK3 KCNT2 KIF26A KIF26B KLK4 LDB2 LINC01590 LINGO2
LMO1 LOC100130700 LOC100505576 LOC100506331 LOC100506994 LOC100507194 LOC100507580 LOC157627 LOC221442 LOC285878 LOC728052 LRRC4C LRRC63 LRRN3 LRRTM1 LRRTM2 MAB21L1 MAB21L2 MAP6 MATR3 MGC16703 MTCL3 MYCN MYCNOS MYT1
MYT1L NAALAD2 NACAD NBEA NCAN NEFH NEFM NELL1 NEU4 NKAIN1 NMNAT2 NNAT NPY2R NRSN1 NRXN2 NSG2 NXPH1 OLFM3 P2RX3 PAK5 PCDH17 PCDHA3 PDE2A PEG3 PEG3-AS1
PGAM2 PHF21B PHOX2A PHOX2B PHYHIPL PITPNB PLPPR4 PLPPR5 PPFIA2 PRIMA1 PRLHR PRPH PRRT2 RAB3C RADIL RBFOX1 RCOR2 RERG RET RFK RGS4 RGS5 RHBG RIC3 RIIAD1
RIMBP2 RIMS4 RIPPLY2 RNF112 RP1-177G6.2 RPH3A RSPO1 RTL5 RUNDC3A RUNDC3B SAMD14 SCG3 SCN1A SGIP1 SHD SHF SLC10A4 SLC18A1 SLC18A2 SLC35E2A SLC4A8 SLC6A2 SLC7A14 SLC8A3 SMTNL2
SORCS1 SOWAHA SOX11 SPOCK3 SPSB4 SRSF12 SST ST8SIA2 ST8SIA3 STMN2 STMN4 SULT4A1 SVOP SYT4 SYT6 TBX2 TBX20 TCEAL7 TEX15 TFAP2B TG TH THSD7B TLCD3B TLX2
TMEM108 TMEM119 TMEM130 TMEM132C TMEM132E TMEM145 TMEM35A TRIM17 TSHZ2 TTBK1 TTC9B UNC5A UNC5C UNC79 UNC80 VSTM2L WDR17 ZAR1 ZIC3 ZMAT4 ZNF620 ZNF660 ZNF704
